Organism: Homo sapiens
Source: Human Protein Atlas

Genes (270):
ABI3BP, AEBP1, ANXA4, AP2B1, AP2M1, ARF5, ARFGAP1, ARL1, ARMC9, ARMCX5, ATP8B2, B3GNT9, BACE2, BEND6, BGN, BLMH, BMERB1, C1QTNF6, C1R, C1S, C5orf15, CALHM2, CALM3, CAND1, CAPN1,
CAPN5, CAPZB, CARD19, CARM1, CCDC80, CD276, CDH11, CEP89, CERCAM, CERS5, CHD3, CHEK2, CHST14, CKAP4, CLEC11A, CMTM3, CNTNAP1, COL14A1, COL16A1, COL18A1, COL1A1, COL1A2, COL3A1, COL5A1, COL6A1,
COL6A2, COMT, COPZ1, CPT1C, CPXM1, CTHRC1, CUEDC2, CYB561, DAP, DCAF12, DCAF7, DCTD, DCTN3, DENND1A, DENND2B, DLG4, DLGAP4, DNAJC10, DNTTIP1, DPYSL2, DZIP1L, ECM1, EEF1AKMT3, EMC10, EMILIN1,
EMP3, ERCC2, ERGIC3, ETV4, EXOC4, EXT2, FAM114A1, FAP, FBLN1, FBXL19, FBXW8, FEZ1, FGD1, FHL3, FKBP10, FKBP14, FKBP7, FTO, GLG1, GLIS3, GLT8D1, GMDS, GMPPA, GNPDA1, GOLGA2,
GOT2, GPR107, GPR173, GPSM1, GPX8, HDAC3, HDAC7, HECTD2, HEPH, HEXA, HEXB, HMGN4, HOXC4, HSBP1, IFT81, IGFBP4, IMPDH2, INAFM1, INTS13, ITM2C, KCTD17, KDELR1, KDM5B, KIAA0930, KIF26B,
LAPTM4A, LIMK1, LLGL1, LMAN1, LMAN2, LOXL1, LRRK1, MAGED1, MAGED2, MAN1B1, MAP3K12, MARVELD1, MCUB, MEAK7, MEIS3, MFAP2, MMP23B, MPV17, MPZL1, MR1, MRC2, MRTFA, MVP, MYL6B, MYOF,
NAB2, NBDY, NF1, NFATC4, NLGN2, NONO, NRBP1, NRSN2, NT5E, NUCB2, NUCKS1, NUP62, OAF, OLFML2B, OSTC, P2RX4, P3H1, P3H3, P3H4, P4HA1, P4HA3, PAM, PCDHGC3, PCOLCE, PDGFRB,
PDIA5, PDLIM2, PLEKHA4, PLPPR2, PLSCR3, PNMA2, POFUT2, POGLUT2, POGLUT3, PORCN, PRAF2, PRKCA, PRKCSH, PRR3, PRRC1, PRRX1, PTGFR, PTPN9, PTTG1IP, RAB3IL1, RBFOX2, RCN3, RNF215, RNF8, RNPEP,
RPGRIP1L, RPL27A, RPL3, RPLP1, RPS19, RPS3, RPS9, SCARB2, SEC24D, SEC31A, SFXN1, SFXN3, SGSH, SHANK1, SHISA5, SKIC2, SLC25A43, SLC2A10, SLC35D4, SLC39A13, SMARCA1, SMYD3, SNAPC2, SNAPC4, SNX12,
SORCS2, SPNS1, SPON2, SSBP4, SSC5D, SSR2, STK32B, SULF2, SYNGAP1, TAPBP, TBC1D8B, TCEAL8, TCTN3, THY1, TM2D2, TM9SF4, TMED3, TMEM161A, TMEM200A, TMEM231, TMEM258, TMEM263, TMEM39B, TMEM9, TP53BP1,
TRAFD1, TSHZ3, TTLL5, TUBGCP2, TXNDC15, UBE2E1, UBE2L6, UBE2Z, UXS1, VAV2, VKORC1, WDR41, WDR54, XPNPEP1, XYLT2, YEATS2, YIPF3, ZDHHC7, ZMYM4, ZNF516

Gene class: Adipose visceral - Adipose progenitor cells (cell type enriched in tissue)
